Organism: Sus scrofa
Source: Gene Ontology annotations
Aspect: molecular function
Evidence codes: IBA biological aspect of ancestor

Genes annotated directly (1):
- GCKR (glucokinase regulator): enables, IBA

GO term: glucose sensor activity
Binding to and responding, e.g. by conformational change, to changes in the cellular level of glucose.
Identifier: GO:0141089
Synonyms: glucose sensing activity
Parent terms: is a molecular sensor activity
